# Basal progenitor cell, Breast, Breast Cancer

Organism: Homo sapiens
Source: CellMarker 2.0
Tissue: Breast
Condition: Breast Cancer

Marker genes (3):
- ACTG2 (actin gamma 2, smooth muscle): reported as ACTA3; experiment (PMID 35241110)
- MYLK (myosin light chain kinase): experiment (PMID 35241110)
- WIF1 (Wnt inhibitory factor 1): experiment (PMID 33727227)

Papers: Single-Cell RNA Sequencing Reveals the Cellular Origin and Evolution of Breast Cancer in BRCA1 Mutation Carriers. Cancer research 2021 (PMID 33727227) | Single-cell and spatially resolved analysis uncovers cell heterogeneity of breast cancer. Journal of hematology & oncology 2022 (PMID 35241110)
